Organism: Mus musculus
Source: miEAA, miRPathDB GO Molecular function mature

microRNAs (2):
mmu-miR-2861 mmu-miR-503-5p

microRNA set: RNA polymerase II transcription factor binding
